Gene set: apoc1
Species: Homo sapiens
Database: Harmonizome dataset GeneRIF Biological Term Annotations
Description: apolipoprotein C-I. The protein encoded by this gene is a member of the apolipoprotein C1 family. This gene is expressed primarily in the liver, and it is activated when monocytes differentiate into macrophages. A pseudogene of this gene is located 4 kb downstream in the same orientation, on the same chromosome. This gene is mapped to chromosome 19, where it resides within a apolipoprotein gene cluster. Alternatively spliced transcript variants have been found for this gene, but the biological validity of some variants has not been determined. [provided by RefSeq, Jul 2008] (NCBI Entrez Gene Database, 341)
Set type: biological term
Association: gene-biological term associations from literature-supported statements describing functions of genes
Measurement: association by literature curation

Genes (8):
- ACE (angiotensin I converting enzyme)
- APOC1 (apolipoprotein C1)
- APOE (apolipoprotein E)
- BRAP (BRCA1 associated protein)
- CETP (cholesteryl ester transfer protein)
- HBA1 (hemoglobin subunit alpha 1)
- PLCG1 (phospholipase C gamma 1)
- TOMM40 (translocase of outer mitochondrial membrane 40)
